Organism: Caenorhabditis elegans
Source: Gene Ontology annotations
Aspect: biological process
Evidence codes: IMP mutant phenotype

Genes annotated directly (2):
- ifc-2 (IF rod domain-containing protein;Intermediate Filament, C;Intermediate filament protein ifc-2): involved in, IMP PMID:18452552
- wts-1 (Serine/threonine-protein kinase WARTS homolog): involved in, IMP PMID:19605499

GO term: post-embryonic digestive tract morphogenesis
The process, occurring during the post-embryonic phase, by which the anatomical structures of the digestive tract are generated and organized. The digestive tract is the anatomical structure through which food passes and is processed.
Identifier: GO:0048621
Parent terms: is a post-embryonic animal morphogenesis; part of digestive tract morphogenesis
